Organism: Homo sapiens
Source: Gene Ontology annotations
Aspect: cellular component
Evidence codes: IBA biological aspect of ancestor; IDA direct assay; IEA electronic annotation; IPI physical interaction; NAS non-traceable author statement

Genes annotated directly (46):
- PRPF3 (pre-mRNA processing factor 3): part of, IPI PMID:30975767; NAS PMID:38383864
- LSM4 (LSM4 homolog, U6 small nuclear RNA and mRNA degradation associated): part of, IPI PMID:30975767; NAS PMID:38383864
- SF3A3 (splicing factor 3a subunit 3): part of, IPI PMID:30975767; NAS PMID:38383864
- SNRPA1 (small nuclear ribonucleoprotein polypeptide A'): part of, IPI PMID:30975767; NAS PMID:38383864
- EFTUD2 (elongation factor Tu GTP binding domain containing 2): part of, IPI PMID:30975767; NAS PMID:38383864
- LSM3 (LSM3 homolog, U6 small nuclear RNA and mRNA degradation associated): part of, IPI PMID:30975767; NAS PMID:38383864; IBA
- SNRPD3 (small nuclear ribonucleoprotein D3 polypeptide): part of, IPI PMID:30975767; NAS PMID:38383864; IBA
- SNRPG (small nuclear ribonucleoprotein polypeptide G): part of, IPI PMID:30975767; NAS PMID:38383864; IBA
- SNRNP27 (small nuclear ribonucleoprotein U4/U6.U5 subunit 27): part of, IPI PMID:30975767; NAS PMID:38383864; IBA
- SNRPD1 (small nuclear ribonucleoprotein D1 polypeptide): part of, IPI PMID:30975767; NAS PMID:38383864; IBA
- SART1: part of, IPI PMID:30975767; NAS PMID:38383864; IBA
- PRPF8 (pre-mRNA processing factor 8): part of, IPI PMID:30975767; NAS PMID:38383864
- SF3B6 (splicing factor 3b subunit 6): part of, IPI PMID:30975767; NAS PMID:38383864
- SF3B4 (splicing factor 3b subunit 4): part of, IPI PMID:30975767; NAS PMID:38383864; IBA
- SF3B2 (splicing factor 3b subunit 2): part of, IPI PMID:30975767; NAS PMID:38383864; IBA
- SNRPF (small nuclear ribonucleoprotein polypeptide F): part of, IPI PMID:30975767; NAS PMID:38383864
- PHF5A (PHD finger protein 5A): part of, IPI PMID:30975767; IBA
- SNRPD2 (small nuclear ribonucleoprotein D2 polypeptide): part of, IPI PMID:30975767; NAS PMID:38383864; IBA
- PRPF4 (pre-mRNA splicing tri-snRNP complex factor PRPF4): part of, IPI PMID:30975767; NAS PMID:38383864; IBA
- SF3B3 (splicing factor 3b subunit 3): part of, IPI PMID:30975767; NAS PMID:38383864
- SNRPA (small nuclear ribonucleoprotein polypeptide A): part of, IPI PMID:30975767; IEA
- SNU13 (small nuclear ribonucleoprotein 13): part of, IPI PMID:30975767; NAS PMID:38383864; IBA
- SF3A2 (splicing factor 3a subunit 2): part of, IPI PMID:30975767; NAS PMID:38383864
- LSM8 (LSM8 homolog, U6 small nuclear RNA associated): part of, IPI PMID:30975767; NAS PMID:38383864; IBA
- DDX23 (DEAD-box helicase 23): part of, IPI PMID:30975767; NAS PMID:38383864
- SNRNP70 (small nuclear ribonucleoprotein U1 subunit 70): part of, IPI PMID:30975767; IBA
- SF3B5 (splicing factor 3b subunit 5): part of, IPI PMID:30975767; NAS PMID:38383864; IBA
- USP39 (ubiquitin specific peptidase 39): part of, IPI PMID:30975767; NAS PMID:38383864
- TXNL4A (thioredoxin like 4A): part of, IPI PMID:30975767; NAS PMID:38383864
- SNRNP200 (small nuclear ribonucleoprotein U5 subunit 200): part of, IPI PMID:30975767; NAS PMID:38383864
- SNRPE (small nuclear ribonucleoprotein polypeptide E): part of, IPI PMID:30975767; NAS PMID:38383864; IBA
- KIN (Kin17 DNA and RNA binding protein): is active in, IDA PMID:33243851
- PRPF31 (pre-mRNA processing factor 31): part of, IPI PMID:30975767; NAS PMID:38383864; IBA
- SNRNP40 (small nuclear ribonucleoprotein U5 subunit 40): part of, IPI PMID:30975767; NAS PMID:38383864
- LSM6 (LSM6 homolog, U6 small nuclear RNA and mRNA degradation associated): part of, IPI PMID:30975767; NAS PMID:38383864
- LSM7 (LSM7 homolog, U6 small nuclear RNA and mRNA degradation associated): part of, IPI PMID:30975767; NAS PMID:38383864
- LSM2 (LSM2 homolog, U6 small nuclear RNA and mRNA degradation associated): part of, IPI PMID:30975767; NAS PMID:38383864; IBA
- SF3B1 (splicing factor 3b subunit 1): part of, IPI PMID:30975767; NAS PMID:38383864
- PRPF38A (pre-mRNA processing factor 38A): part of, IDA PMID:26673105; IBA
- PRPF6 (pre-mRNA processing factor 6): part of, IPI PMID:30975767; NAS PMID:38383864
- LSM5 (LSM5 homolog, U6 small nuclear RNA and mRNA degradation associated): part of, IPI PMID:30975767; NAS PMID:38383864
- SF3A1 (splicing factor 3a subunit 1): part of, IPI PMID:30975767; NAS PMID:38383864
- SNRPB2 (small nuclear ribonucleoprotein polypeptide B2): part of, IPI PMID:30975767; NAS PMID:38383864; IEA
- RBM42 (RNA binding motif protein 42): part of, IPI PMID:30975767; NAS PMID:38383864
- SNRPB (small nuclear ribonucleoprotein polypeptides B and B1): part of, IPI PMID:30975767; NAS PMID:38383864
- SNRPC (small nuclear ribonucleoprotein polypeptide C): part of, IPI PMID:30975767

Genes annotated directly: part of, IBA (8):
- PRPF38B (pre-mRNA processing factor 38B)
- SMU1 (SMU1 DNA replication regulator and spliceosomal factor)
- RBMXL2 (RBMX like 2)
- RBMXL3 (RBMX like 3)
- SNRPGP15 (small nuclear ribonucleoprotein polypeptide G pseudogene 15)
- SNRNP35 (small nuclear ribonucleoprotein U11/U12 subunit 35)
- WBP4 (WW domain binding protein 4)
- RBMX2 (RNA binding motif protein X-linked 2)

Further genes annotated to more specific terms (19):
BUD13, CENATAC, CWC22, CWC27, DHX16, IK, MAGOHB, MFAP1, PDCD7, PRP4K, RNF113A, SCNM1, SNIP1, SNRNP25, SNRNP48, SRRM2, TXNL4B, ZMAT2, ZMAT5

GO term: precatalytic spliceosome
A spliceosomal complex that is formed by the recruitment of a preassembled U5-containing tri-snRNP to the prespliceosome. Although all 5 snRNPs are present, the precatalytic spliceosome is catalytically inactive. The precatalytic spliceosome includes many proteins in addition to those found in the associated snRNPs.
Identifier: GO:0071011
Parent terms: is a spliceosomal complex
Child terms with annotated genes: U2-type precatalytic spliceosome (50); U12-type precatalytic spliceosome (35)
